ANKRD17 (Homo sapiens): relations recorded in curated interaction databases

ANKRD17 interacts with ADH6 (BioGRID) [PMID 21988832]; AGO1 (BioGRID) [PMID 29395067]; AGO2 (BioGRID) [PMID 29395067]; AGO3 (BioGRID) [PMID 29395067]; AKAP17A (IntAct/BioGRID) [PMID 28514442, 33961781]; ANKHD1 (BioGRID) [PMID 29395067, 35271311]; APC (IntAct/BioGRID) [PMID 20936779]; ATXN2 (BioGRID) [PMID 29395067]; AURKB (BioGRID) [PMID 23443559]; BAP1 (IntAct/BioGRID) [PMID 19615732, 19815555, 35446349]; BNIP5 (BioGRID) [PMID 33961781]; BSPRY (BioGRID) [PMID 33961781]; CAPN1 (IntAct/BioGRID) [PMID 26496610]; CAPRIN1 (BioGRID) [PMID 29395067]; CAPZB (BioGRID) [PMID 35271311]; CBX6 (BioGRID) [PMID 33961781]; CCDC140 (BioGRID) [PMID 33961781]; CCNF (BioGRID) [PMID 36114006]; CDKN1A (BioGRID) [PMID 23443559]; CDX1 (IntAct/BioGRID) [PMID 28514442, 33961781]; CEP43 (IntAct/BioGRID) [PMID 26638075]; CEP85 (BioGRID) [PMID 29395067]; CFTR (IntAct) [PMID 36012204]; CNOT1 (BioGRID) [PMID 29395067]; CNOT10 (BioGRID) [PMID 29395067].
ANKRD17 interacts with CNOT11 (BioGRID) [PMID 29395067]; CNOT2 (BioGRID) [PMID 29395067]; CNOT3 (BioGRID) [PMID 29395067]; CNOT4 (BioGRID) [PMID 29395067]; CNOT6L (BioGRID) [PMID 29395067]; CNOT7 (BioGRID) [PMID 29395067]; CNOT8 (BioGRID) [PMID 29395067]; CNOT9 (BioGRID) [PMID 29395067]; CPEB1 (IntAct/BioGRID) [PMID 35140242]; CPEB4 (BioGRID) [PMID 29395067]; CREB1 (IntAct/BioGRID) [PMID 25609649]; CSNK1A1 (BioGRID) [PMID 27684187]; CT45A5 (BioGRID) [PMID 33961781]; DAZL (BioGRID) [PMID 29395067]; DBX2 (BioGRID) [PMID 33961781]; DDOST (BioGRID) [PMID 35271311]; DUSP5 (BioGRID) [PMID 28675297]; DYRK2 (IntAct/BioGRID) [PMID 32707033]; ECPAS (BioGRID) [PMID 20682791, 35271311]; EGLN3 (BioGRID) [PMID 26972000]; EIF4E2 (BioGRID) [PMID 29395067]; EIF4ENIF1 (BioGRID) [PMID 29395067]; EPB41L5 (BioGRID) [PMID 33961781]; ESR1 (IntAct/BioGRID) [PMID 31527615]; ESR2 (BioGRID) [PMID 29509190].
ANKRD17 interacts with FAM193A (BioGRID) [PMID 29395067]; FBL (BioGRID) [PMID 34079125]; FGF11 (BioGRID) [PMID 33961781]; FGF17 (BioGRID) [PMID 33961781]; FGF3 (IntAct/BioGRID) [PMID 28514442, 33961781]; FGF8 (IntAct/BioGRID) [PMID 28514442, 33961781]; FGFBP1 (BioGRID) [PMID 33961781]; FGFRL1 (BioGRID) [PMID 33961781]; FHL2 (BioGRID) [PMID 33961781]; FMR1 (BioGRID) [PMID 29395067]; FOS (IntAct/BioGRID) [PMID 25609649]; FOSL2 (IntAct/BioGRID) [PMID 26186194, 28514442, 33961781]; FUBP3 (BioGRID) [PMID 29395067]; FXR1 (BioGRID) [PMID 29395067]; FXR2 (BioGRID) [PMID 29395067]; FZR1 (BioGRID) [PMID 33306668]; G3BP1 (BioGRID) [PMID 29395067]; GARRE1 (BioGRID) [PMID 29395067]; GAS2L2 (BioGRID) [PMID 33961781]; GBF1 (BioGRID) [PMID 31519766]; GIGYF2 (BioGRID) [PMID 29395067]; GLI3 (IntAct/BioGRID) [PMID 35140242]; GRHL1 (IntAct) [PMID 35013237]; HDAC1 (BioGRID) [PMID 34709266]; HDAC2 (BioGRID) [PMID 30737378].
ANKRD17 interacts with HELZ (BioGRID) [PMID 29395067]; HIF1AN (IntAct/BioGRID) [PMID 26972000]; HNRNPL (BioGRID) [PMID 28611215]; HOXA4 (BioGRID) [PMID 33961781]; HOXA5 (BioGRID) [PMID 33961781]; HOXA7 (BioGRID) [PMID 33961781]; HOXB6 (BioGRID) [PMID 33961781, 35271311]; HOXB7 (BioGRID) [PMID 33961781]; HOXC4 (IntAct/BioGRID) [PMID 26186194, 28514442, 33961781]; HOXC8 (BioGRID) [PMID 33961781]; HOXD4 (IntAct/BioGRID) [PMID 28514442, 33961781]; HPSE2 (BioGRID) [PMID 33961781]; HSPA1A (BioGRID) [PMID 32687490, 33961781]; HSPA1B (BioGRID) [PMID 32687490, 33961781]; HSPA7 (BioGRID) [PMID 32687490, 33961781]; ILF3 (BioGRID) [PMID 35271311]; IRF9 (IntAct/BioGRID) [PMID 28514442, 33961781]; ITGA4 (BioGRID) [PMID 22623428]; ITSN2 (BioGRID) [PMID 22558309]; JUN (IntAct) [PMID 25609649]; KCNK3 (IntAct) [PMID 36012204]; KDM1A (BioGRID) [PMID 34709266]; LARP4 (BioGRID) [PMID 29395067]; LARP4B (BioGRID) [PMID 29395067]; LHX9 (BioGRID) [PMID 26186194].
ANKRD17 interacts with LMBR1L (BioGRID) [PMID 31073040]; LONP1 (BioGRID) [PMID 35271311]; LRRC31 (BioGRID) [PMID 33005030]; LRRK2 (IntAct) [PMID 31046837]; LSM14A (BioGRID) [PMID 29395067]; MAFB (BioGRID) [PMID 31822558]; MAGEA1 (IntAct/BioGRID) [PMID 26186194, 26496610, 28514442, 33961781]; MAP2K3 (BioGRID) [PMID 27684187]; MDM2 (BioGRID) [PMID 21988832]; MEAF6 (BioGRID) [PMID 33961781]; MEN1 (BioGRID) [PMID 35850772]; MEX3B (BioGRID) [PMID 29395067]; MSH6 (BioGRID) [PMID 26344197]; MYC (BioGRID) [PMID 29467282]; MYCN (BioGRID) [PMID 35013218]; N4BP2 (BioGRID) [PMID 29395067]; NAA40 (BioGRID) [PMID 33916271]; NCBP2 (IntAct) [PMID 32960270]; NEIL1 (BioGRID) [PMID 33961781]; NFKBIE (IntAct) [PMID 14743216]; NOD2 (IntAct) [PMID 23711367]; NR3C1 (BioGRID) [PMID 31182584]; NTRK1 (BioGRID) [PMID 25921289]; NUP35 (BioGRID) [PMID 32344865]; OBI1 (BioGRID) [PMID 29395067].
ANKRD17 interacts with OST4 (BioGRID) [PMID 35271311]; OTUD4 (BioGRID) [PMID 29395067]; OVOL2 (BioGRID) [PMID 33961781]; PATL1 (BioGRID) [PMID 29395067]; PHIP (BioGRID) [PMID 31753913]; PHLPP1 (BioGRID) [PMID 33397691]; PLEKHA4 (BioGRID) [PMID 31091453]; PNMA8A (BioGRID) [PMID 33961781]; POP1 (IntAct/BioGRID) [PMID 30021884]; PPP1R12B (BioGRID) [PMID 33961781]; PRRC2A (BioGRID) [PMID 29395067]; PRRC2B (BioGRID) [PMID 29395067]; PRRC2C (BioGRID) [PMID 29395067]; PSPC1 (BioGRID) [PMID 35271311]; PUM1 (BioGRID) [PMID 29395067]; PUM2 (BioGRID) [PMID 29395067]; PYHIN1 (BioGRID) [PMID 28077445]; QPRT (BioGRID) [PMID 33961781]; RAB5C (BioGRID) [PMID 33961781]; RAF1 (BioGRID) [PMID 36244648]; RBM23 (BioGRID) [PMID 26186194]; RBMS1 (BioGRID) [PMID 29395067]; RC3H1 (BioGRID) [PMID 29395067]; RC3H2 (BioGRID) [PMID 29395067, 30209976]; RCOR1 (BioGRID) [PMID 34709266].
ANKRD17 interacts with RICTOR (BioGRID) [PMID 35973513]; RIGI (BioGRID) [PMID 32513696]; RNF113A (BioGRID) [PMID 35819319]; RNF214 (BioGRID) [PMID 29395067]; RPL10 (IntAct/BioGRID) [PMID 26496610]; RPL11 (BioGRID) [PMID 35271311]; RPL5 (BioGRID) [PMID 35271311]; RPS16 (BioGRID) [PMID 35271311]; RPS20 (BioGRID) [PMID 34079125]; S100A6 (BioGRID) [PMID 33961781]; SECISBP2 (BioGRID) [PMID 29395067]; SERBP1 (BioGRID) [PMID 34079125]; SFN (IntAct/BioGRID) [PMID 36931259]; SFRP4 (IntAct/BioGRID) [PMID 26186194, 28514442, 33961781]; SIRT6 (BioGRID) [PMID 34244565]; SIRT7 (BioGRID) [PMID 22586326]; SIX2 (IntAct/BioGRID) [PMID 28514442, 33961781]; SLX4 (IntAct) [PMID 19596235]; SMG5 (BioGRID) [PMID 29395067]; SMG7 (BioGRID) [PMID 29395067]; SOX2 (BioGRID) [PMID 34732716]; SRP9 (BioGRID) [PMID 35271311]; STAU1 (BioGRID) [PMID 29395067, 36232890]; STT3B (BioGRID) [PMID 35271311]; STX11 (IntAct/BioGRID) [PMID 28514442, 33961781].
ANKRD17 interacts with SYT2 (BioGRID) [PMID 33961781]; TCEANC2 (IntAct/BioGRID) [PMID 28514442, 33961781]; TDRD3 (BioGRID) [PMID 29395067]; TGIF2LY (IntAct/BioGRID) [PMID 28514442, 33961781]; TIPARP (BioGRID) [PMID 35439318]; TNIK (IntAct) [PMID 31413325]; TNKS1BP1 (BioGRID) [PMID 29395067]; TNRC6A (BioGRID) [PMID 29395067]; TNRC6B (BioGRID) [PMID 29395067]; TNRC6C (BioGRID) [PMID 29395067]; TOP3B (BioGRID) [PMID 29395067, 34709727]; TRIM24 (BioGRID) [PMID 35803934]; TRIM28 (BioGRID) [PMID 29955894]; TRIM41 (IntAct/BioGRID) [PMID 28514442]; TRIM67 (BioGRID) [PMID 36215168]; TRMT2A (IntAct/BioGRID) [PMID 28514442, 33961781]; UBAP2 (BioGRID) [PMID 29395067]; UBAP2L (BioGRID) [PMID 29395067]; UBE2H (BioGRID) [PMID 35831314]; UNK (BioGRID) [PMID 29395067]; USP53 (BioGRID) [PMID 35654790]; UTP23 (BioGRID) [PMID 33961781]; VCAM1 (IntAct) [PMID 22623428]; VIRMA (BioGRID) [PMID 29507755]; WHAMMP3 (BioGRID) [PMID 33961781].
ANKRD17 interacts with WWP2 (BioGRID) [PMID 31048545]; XYLT1 (BioGRID) [PMID 33961781]; YTHDF1 (BioGRID) [PMID 29395067]; YTHDF2 (BioGRID) [PMID 29395067]; YTHDF3 (BioGRID) [PMID 29395067]; YWHAB (IntAct/BioGRID) [PMID 36931259]; YWHAE (IntAct/BioGRID) [PMID 36931259]; YWHAG (IntAct/BioGRID) [PMID 36931259]; YWHAH (IntAct/BioGRID) [PMID 36931259]; YWHAQ (IntAct/BioGRID) [PMID 36931259]; YWHAZ (IntAct/BioGRID) [PMID 36931259]; ZC3H3 (IntAct/BioGRID) [PMID 26186194, 28514442, 33961781]; ZC3H7A (BioGRID) [PMID 29395067, 30995489]; ZC3HAV1 (BioGRID) [PMID 29395067]; ZFP36 (BioGRID) [PMID 29395067]; ZNF263 (IntAct/BioGRID) [PMID 28514442, 33961781]; ZNF414 (IntAct/BioGRID) [PMID 28514442, 33961781]; ZNF598 (BioGRID) [PMID 29395067]; ZNF780A (BioGRID) [PMID 33961781]; ZRANB1 (BioGRID) [PMID 33853758, 35944360].